# antifungal humoral response

Organism: Drosophila melanogaster
Source: Gene Ontology annotations
Aspect: biological process
Evidence codes: IDA direct assay; IEA electronic annotation; IEP expression pattern; IMP mutant phenotype; TAS traceable author statement

An immune response against a fungus mediated through a body fluid. An example of this process is the antifungal humoral response in Drosophila melanogaster.

Genes annotated directly (9):
- Bbd (Bombardier): involved in, IMP PMID:41231943
- BomS1 (Bomanin Short 1): involved in, IEP PMID:36322050
- CG15293 (uncharacterized protein): involved in, IMP PMID:41231943
- Drs (Drosomycin): involved in, TAS PMID:15032585; IDA PMID:18212107; IEP PMID:36322050; IEP PMID:9405661
- Dso1 (Daisho1): involved in, IDA PMID:32038657
- Dso2 (Daisho2): involved in, IDA PMID:32038657
- GNBP3 (Gram-negative bacteria binding protein 3): involved in, IMP PMID:30735676
- Mtk (Metchnikowin): involved in, TAS PMID:15032585; IEP PMID:9405661; IEA
- Myd88 (Myd88): involved in, IMP (part of Toll signaling pathway) PMID:36322050

Identifier: GO:0019732
Parent terms: is a antimicrobial humoral response; is a defense response to fungus
